Organism: Homo sapiens
Source: Enrichr library Rare Diseases AutoRIF Gene Lists
Set type: genes associated with a disease
Resource: https://amp.pharm.mssm.edu/geneshot/

Genes (269):
ABO, ACTA2, ACTB, ADM, ADO, ADRB1, ADRB2, ADRB3, AFM, AFP, AGA, AIDA, AJUBA, ALB, ALK, AMOT, ANG, ANXA2, APC, APEX1, ARC, ASL, ATM, ATRX, BAD,
BAP1, BCOR, BCR, BEND3, BID, BIRC5, BRCA1, C2, C3, C5, C6, CALU, CAMTA1, CASP3, CCK, CCL2, CCL4, CCS, CD14, CD163, CD1A, CD274, CD34, CD4, CD44,
CD5, CD68, CD99, CDK4, CEACAM5, CGA, CHIA, CIC, CLDN5, COIL, COL18A1, CPM, CRP, CTNNB1, CTNS, CTSK, CTSL, CXCL1, CXCL12, CXCR2, DAXX, DCD, DDT, DIDO1, DPT,
DROSHA, EGF, EGR1, ELANE, EPC1, EPCAM, ERG, ETS2, ETV6, EWSR1, F8, FAS, FBXW7, FES, FGF2, FGG, FH, FLG, FLI1, FLII, FLT1, FLT4, FOLH1, FOS, FOSB,
FOXO4, FRY, FYN, GAA, GAL, GALE, GALT, GAN, GDA, GFAP, GHR, GLA, GNA11, GNA14, GNAQ, GPC3, HAL, HCCS, HIF1A, HNF1A, HOXA4, HOXA5, HP, HPCA, HPRT1,
HRAS, ICAM1, IDE, IGF1, IGFBP3, IHH, IL2, INA, INHA, ITCH, ITGB2, IVL, KDR, KIT, KLF2, KLF4, KRAS, KY, LAT, LATS1, LATS2, LCT, LDLR, LIPA, LUM,
LYN, LYVE1, MAF, MAK, MAL, MAML2, MAP2K1, MARCO, MARS1, MBNL1, MCC, MDM2, MIB1, MKI67, MMP10, MMP3, MMP9, MOS, MSC, MSN, MTOR, MYC, MYOD1, NAB2, NANOG,
NES, NF2, NFKBIA, NGF, NMS, NMU, NODAL, NOS3, NOX4, NPS, NTRK3, OSCAR, PAH, PALM, PAPPA, PCNA, PDF, PDGFRA, PDGFRB, PDK1, PDPN, PF4, PGF, PGM1, PGP,
PHC2, PI3, PIGF, PIK3CA, PIM1, PIP, PLAT, POLE, POLK, POR, PROM1, PROX1, PTBP1, PTEN, PTGS2, PTH, PTHLH, PTS, RAD51, RB1, RELA, REN, RHO, RHOA, RICTOR,
ROCK1, ROCK2, ROS1, SARS1, SCD, SELL, SERPINE1, SHH, SLC25A13, SLC2A1, SLC4A3, SLN, SMARCB1, SOX10, SOX2, SP1, SPARC, SPEN, SRC, SRI, SST, STAT6, STS, TAFAZZIN, TERT,
TFE3, THBS1, TNF, TNFRSF8, TP53, TSC1, TST, TTPA, TTR, VEGFA, VEGFC, VEGFD, VHL, VIM, VIP, VWF, WWTR1, YAP1, ZFP36

Gene set: Hemangioendothelioma
